Organism: Mus musculus
Source: MSigDB 2026.2.Mm, GO molecular function

Members (16):
- Car8
- Ptprz1 (protein tyrosine phosphatase receptor type Z, polypeptide 1)
- Car2
- Car10
- Car12
- Car9
- Car13
- Car3
- Car7
- Car4
- Car5a
- Car1
- Car5b
- Car6
- Car14
- Car15

Set: GOMF_CARBONATE_DEHYDRATASE_ACTIVITY
carbonate dehydratase activity
Exact source: GO:0004089
